Organism: Xenopus laevis
Source: Alliance of Genome Resources disease annotations
Evidence codes: IEA electronic annotation

Associated genes (1):
- lrmda.L (leucine rich melanocyte differentiation associated L homeolog): implicated via orthology, IEA based on LRMDA (Hsa)

Disease: oculocutaneous albinism type VII
An oculocutaneous albinism that has material basis in an autosomal recessive mutation of C10orf11 on chromosome 10q22.2-q22.3.
Identifier: DOID:0070100
Synonyms: OCA7; oculocutaneous albinism type 7
Parent terms: is a Nonsyndromic Oculocutaneous Albinism
